microRNA set: UBC13-UEV1A complex
Species: Homo sapiens
Database: miEAA, miRPathDB GO Cellular component mature

microRNAs (10):
- hsa-miR-4665-5p
- hsa-miR-5010-5p
- hsa-miR-4723-5p
- hsa-miR-1275
- hsa-miR-6870-5p
- hsa-miR-7111-5p
- hsa-miR-2114-5p
- hsa-miR-548e-5p
- hsa-miR-4525
- hsa-miR-5588-3p
